CCDC158
Homo sapiens, Harmonizome dataset Pathway Commons Protein-Protein Interactions

coiled-coil domain containing 158.  (NCBI Entrez Gene Database, 339965)

Link: http://www.ncbi.nlm.nih.gov/gene/339965
Set type: interacting protein
Association: protein-protein associations from low-throughput or high-throughput protein-protein interaction data
Measurement: association by data aggregation

Genes (62):
ANKRD26, ASAP1, BMI1, CBX2, CBX4, CBX6, CENPE, CENPF, CHD7, CSNK2A1, CSNK2A2, CSNK2B, DCAF6, DIS3L2, ERCC6, FCHSD2, FER, FOS, GPSM1, GTF2I, H1-1, H2AC4, H2BC7, H4C6, KDM3A,
KHDRBS2, MKI67, MOV10, MYCBP2, NAGK, NPM1, PARP1, PARP12, PCGF2, PCGF6, PHC1, PHC2, PHC3, PSME3, RING1, RNF17, RNF2, RNF213, RUVBL2, SAXO6, SFN, SGF29, SH3GLB2, SLC25A5, SMC3,
SMG1, STAMBPL1, TRANK1, WDHD1, YWHAB, YWHAE, YWHAG, YWHAH, YWHAQ, YWHAZ, ZKSCAN7, ZNF546
